Relations of Homo sapiens SLC35C2 in curated interaction databases, through Pathway Commons

SLC35C2 interacts with ACSL5 (IntAct/BioGRID) [PMID 32296183]; ADIPOQ (IntAct/BioGRID) [PMID 32296183]; AGPAT3 (IntAct/BioGRID) [PMID 32296183]; AGPAT4 (IntAct/BioGRID) [PMID 32296183]; APOD (IntAct/BioGRID) [PMID 32296183]; ARL6IP1 (IntAct/BioGRID) [PMID 32296183]; ASGR1 (IntAct/BioGRID) [PMID 32296183]; ATP13A1 (IntAct/BioGRID) [PMID 32296183]; BCL2L2 (IntAct/BioGRID) [PMID 32296183]; BCL2L2-PABPN1 (IntAct/BioGRID) [PMID 32296183]; BMP10 (IntAct/BioGRID) [PMID 32296183]; C14orf180 (IntAct/BioGRID) [PMID 32296183]; C2 (IntAct/BioGRID) [PMID 32296183]; C4orf3 (IntAct/BioGRID) [PMID 32296183]; CCDC167 (IntAct/BioGRID) [PMID 32296183]; CLDN19 (IntAct/BioGRID) [PMID 32296183]; CMTM5 (IntAct/BioGRID) [PMID 32296183]; CNIH1 (IntAct/BioGRID) [PMID 32296183]; COL4A5 (IntAct/BioGRID) [PMID 32296183]; CREB3 (IntAct/BioGRID) [PMID 21516116, 29892012]; CREB3L1 (IntAct/BioGRID) [PMID 32296183]; CYB561 (IntAct/BioGRID) [PMID 32296183]; CYBC1 (IntAct/BioGRID) [PMID 32296183]; DNAJC30 (IntAct/BioGRID) [PMID 32296183]; EFNA5 (IntAct/BioGRID) [PMID 32296183].
SLC35C2 interacts with EMP3 (IntAct/BioGRID) [PMID 32296183]; FAM3C (IntAct/BioGRID) [PMID 32296183]; FDFT1 (IntAct/BioGRID) [PMID 32296183]; FFAR2 (IntAct/BioGRID) [PMID 32296183]; FXYD3 (IntAct/BioGRID) [PMID 32296183]; FXYD6 (IntAct/BioGRID) [PMID 32296183]; GIMAP5 (IntAct/BioGRID) [PMID 32296183]; GOLT1A (IntAct/BioGRID) [PMID 32296183]; GPR152 (IntAct/BioGRID) [PMID 32296183]; ITGAM (IntAct/BioGRID) [PMID 32296183]; LAT (IntAct/BioGRID) [PMID 32296183]; LEPROTL1 (IntAct/BioGRID) [PMID 32296183]; LHFPL5 (IntAct/BioGRID) [PMID 32296183]; LPAR3 (IntAct/BioGRID) [PMID 32296183]; MAL (IntAct/BioGRID) [PMID 32296183]; MAL2 (IntAct/BioGRID) [PMID 32296183]; MALL (IntAct/BioGRID) [PMID 32296183]; MS4A1 (IntAct/BioGRID) [PMID 32296183]; NRM (IntAct/BioGRID) [PMID 32296183]; ORMDL1 (IntAct/BioGRID) [PMID 32296183]; ORMDL3 (IntAct/BioGRID) [PMID 32296183]; PDCD1LG2 (IntAct/BioGRID) [PMID 32296183]; PEX16 (IntAct/BioGRID) [PMID 32296183]; PLN (IntAct/BioGRID) [PMID 32296183]; PLP2 (IntAct/BioGRID) [PMID 32296183].
SLC35C2 interacts with PNLIPRP1 (IntAct/BioGRID) [PMID 32296183]; PRB1 (BioGRID) [PMID 32296183]; RIGI (BioGRID) [PMID 32513696]; RUSF1 (IntAct/BioGRID) [PMID 32296183]; SACM1L (IntAct/BioGRID) [PMID 32296183]; SEC22A (IntAct/BioGRID) [PMID 32296183]; SEC22B (IntAct/BioGRID) [PMID 32296183]; SELENOK (IntAct/BioGRID) [PMID 32296183]; SERP1 (IntAct/BioGRID) [PMID 32296183]; SLC10A6 (IntAct/BioGRID) [PMID 32296183]; SLC12A7 (IntAct/BioGRID) [PMID 32296183]; SLC30A3 (IntAct/BioGRID) [PMID 32296183]; SLC35F1 (IntAct/BioGRID) [PMID 32296183]; SLC66A1 (IntAct/BioGRID) [PMID 32296183]; SMCO4 (IntAct/BioGRID) [PMID 32296183]; SSMEM1 (IntAct/BioGRID) [PMID 32296183]; STRIT1 (IntAct) [PMID 32296183]; STX3 (IntAct/BioGRID) [PMID 32296183]; SYNDIG1 (IntAct/BioGRID) [PMID 32296183]; SYS1 (IntAct/BioGRID) [PMID 32296183]; TAP1 (IntAct/BioGRID) [PMID 32296183]; THBD (IntAct/BioGRID) [PMID 32296183]; TMEM107 (IntAct/BioGRID) [PMID 32296183]; TMEM14B (IntAct/BioGRID) [PMID 32296183]; TMEM239 (IntAct/BioGRID) [PMID 32296183].
SLC35C2 interacts with TMEM31 (BioGRID) [PMID 32296183]; TMEM50B (IntAct/BioGRID) [PMID 32296183]; TMEM65 (IntAct/BioGRID) [PMID 32296183]; TMEM86A (IntAct/BioGRID) [PMID 32296183]; TPRG1 (IntAct/BioGRID) [PMID 32296183]; TRIM25 (BioGRID) [PMID 29117863]; TSNARE1 (IntAct/BioGRID) [PMID 32296183]; TSPAN2 (IntAct/BioGRID) [PMID 32296183]; TSPAN33 (IntAct/BioGRID) [PMID 32296183]; TVP23B (IntAct/BioGRID) [PMID 32296183]; UNC93B1 (IntAct/BioGRID) [PMID 32296183]; UPK1B (IntAct/BioGRID) [PMID 32296183]; VAPB (IntAct/BioGRID) [PMID 32296183]; VEGFA (IntAct/BioGRID) [PMID 32296183]; VTI1B (IntAct/BioGRID) [PMID 32296183]; YIF1A (IntAct/BioGRID) [PMID 32296183]; YIPF4 (IntAct/BioGRID) [PMID 32296183]; YIPF6 (IntAct/BioGRID) [PMID 32296183].